Organism: Homo sapiens
Source: Harmonizome dataset HMDB Metabolites of Enzymes
Set type: metabolite
Association: protein-metabolite associations by manual literature curation
Measurement: association by literature curation

Genes (34):
- APOA5 (apolipoprotein A5)
- MOGAT2 (monoacylglycerol O-acyltransferase 2)
- LIPC (lipase C, hepatic type)
- DGAT1 (diacylglycerol O-acyltransferase 1)
- APOA1 (apolipoprotein A1)
- LIPG (lipase G, endothelial type)
- APOE (apolipoprotein E)
- SLC27A1 (solute carrier family 27 member 1)
- CPT1A (carnitine palmitoyltransferase 1A)
- PLB1 (phospholipase B1)
- MOGAT1 (monoacylglycerol O-acyltransferase 1)
- PNLIPRP2 (pancreatic lipase related protein 2 (gene/pseudogene))
- LPL (lipoprotein lipase)
- CETP (cholesteryl ester transfer protein)
- CPT1B (carnitine palmitoyltransferase 1B)
- PNLIPRP1 (pancreatic lipase related protein 1)
- CD36 (CD36 molecule (CD36 blood group))
- LIPF (lipase F, gastric type)
- PNLIP (pancreatic lipase)
- APOC3 (apolipoprotein C3)
- APOB (apolipoprotein B)
- MOGAT3 (monoacylglycerol O-acyltransferase 3)
- CES1 (carboxylesterase 1)
- LIPA (lipase A, lysosomal acid type)
- PNPLA4 (patatin like domain 4, phospholipase and triacylglycerol lipase)
- P4HB (prolyl 4-hydroxylase subunit beta)
- APOA4 (apolipoprotein A4)
- DGAT2 (diacylglycerol O-acyltransferase 2)
- CPT2 (carnitine palmitoyltransferase 2)
- MGLL (monoglyceride lipase)
- LIPE (lipase E, hormone sensitive type)
- PNPLA3 (patatin like domain 3, 1-acylglycerol-3-phosphate O-acyltransferase)
- CEL (carboxyl ester lipase)
- MTTP (microsomal triglyceride transfer protein)

Gene list: TG(24:0/20:3(5Z,8Z,11Z)/20:4(5Z,8Z,11Z,14Z))
Link: http://www.hmdb.ca/metabolites/HMDB47306
